# GPI anchor biosynthetic process

Organism: Dictyostelium discoideum
Source: Gene Ontology annotations
Aspect: biological process
Evidence codes: IBA biological aspect of ancestor; IDA direct assay; IEA electronic annotation; ISS sequence or structural similarity

The chemical reactions and pathways resulting in the formation of a glycosylphosphatidylinositol (GPI) anchor that attaches some membrane proteins to the lipid bilayer of the cell membrane. The phosphatidylinositol group is linked via the C-6 hydroxyl residue of inositol to a carbohydrate chain which is itself linked to the protein via an ethanolamine phosphate group, its amino group forming an amide linkage with the C-terminal carboxyl of the protein. Some GPI anchors have variants on this canonical linkage.

Genes annotated directly (4):
- pspA (cell surface glycoprotein PsA precursor): involved in, IDA PMID:8404891
- dgtB (dolichol-phosphate-mannose synthase): involved in, ISS
- pigO (phosphatidylinositol glycan, class O): acts upstream of or within, ISS | involved in, IEA; IBA
- pigN (phosphatidylinositol glycan, class N): acts upstream of or within, ISS | involved in, IEA; IBA

Genes annotated directly: involved in, IBA (7):
- pigB (dolichyl-phosphate-mannose alpha-1,6-mannosyltransferase)
- DDB_G0275039 (hypothetical protein)
- DDB_G0272006 (hypothetical protein)
- DDB_G0290221 (hypothetical protein)
- smp3 (hypothetical protein)
- DDB_G0288293 (transmembrane protein)
- DDB_G0269560 (hypothetical protein)

Genes annotated directly: involved in, IEA; IBA (10):
DDB_G0276251, DDB_G0279279, DDB_G0280891, pigA, pigC, pigF, pigH, pigM, pigQ, pigW

Genes annotated directly: involved in, IEA (5):
DDB_G0282011 pigK pigL pigS pigX

Identifier: GO:0006506
Synonyms: glycosylphosphatidylinositol biosynthesis; glycosylphosphatidylinositol biosynthetic process; GPI anchor anabolism; GPI anchor biosynthesis; GPI anchor formation; GPI anchor synthesis
Parent terms: is a GPI anchor metabolic process; is a glycolipid biosynthetic process; is a glycerophospholipid biosynthetic process; part of GPI anchored protein biosynthesis
